# chemical compound accumulation: decreased (iron(2+))

Organism: Saccharomyces cerevisiae S288C
Source: Saccharomyces Genome Database phenotype annotations

Genes whose perturbation gives this phenotype (7):
- GPA2 (guanine nucleotide-binding protein subunit alpha): null, classical genetics PMID:34575794
- TPK2 (cAMP-dependent protein kinase catalytic subunit TPK2): null, classical genetics PMID:34575794
- MEP2 (ammonium permease MEP2): null, classical genetics PMID:34575794
- TPK1 (cAMP-dependent protein kinase catalytic subunit TPK1): null, classical genetics PMID:34575794
- RAS2 (Ras family GTPase RAS2): null, classical genetics PMID:34575794
- TPK3 (cAMP-dependent protein kinase catalytic subunit TPK3): null, classical genetics PMID:34575794
- GPR1 (Gpr1p): null, classical genetics PMID:34575794

Parent terms: is a chemical compound accumulation: decreased
